Set: b cell survival pathway
Species: Homo sapiens
Database: Harmonizome dataset Biocarta Pathways
Link: http://cgap.nci.nih.gov/Pathways/BioCarta/h_bcellsurvivalPathway
Set type: pathway
Association: protein-pathway associations from curated pathways
Measurement: association by literature curation

Genes (13):
- AKT1 (AKT serine/threonine kinase 1)
- BIRC5 (baculoviral IAP repeat containing 5)
- CASP3 (caspase 3)
- CASP7 (caspase 7)
- CCT4 (chaperonin containing TCP1 subunit 4)
- DPF2 (double PHD fingers 2)
- ITGA1 (integrin subunit alpha 1)
- ITGB1 (integrin subunit beta 1)
- MTOR (mechanistic target of rapamycin kinase)
- PDPK1 (3-phosphoinositide dependent protein kinase 1)
- PIK3CA (phosphatidylinositol-4,5-bisphosphate 3-kinase catalytic subunit alpha)
- PIK3R1 (phosphoinositide-3-kinase regulatory subunit 1)
- ZBTB7A (zinc finger and BTB domain containing 7A)
